Compound: WAY-270926
Species: Homo sapiens
Database: Probes & Drugs

Targets (7):
- TGR: biochemical pActivity 5.7
- THRB (thyroid hormone receptor beta): biochemical pActivity 6.05
- P4HB (prolyl 4-hydroxylase subunit beta): biochemical pActivity 6.33
- BOTA: biochemical pActivity 5.92
- MAPT (microtubule associated protein tau): biochemical pActivity 4.9
- LMNA (lamin A/C): biochemical pActivity 4.95
- TP53 (tumor protein p53): biochemical pActivity 5.4
